Organism: Homo sapiens
Source: Harmonizome dataset NURSA Protein Complexes
Set type: protein complex
Association: protein-protein complex associations by identification of protein in complex recovered using IP-MS
Measurement: protein complex by immuno-precipitation followed by mass spectrometry

Genes (32):
HSPA1L, RPLP2, ZBTB11, HSPA8, H2AC14, PCMT1, ACTB, PICK1, RPS15A, NPM1, RPS4X, BRCC3, LMNA, RPS18, RPS23, EXOSC4, TUBA1C, TOP2A, TPR, RPL13, TTN, RPL4, RPL12, CLCF1, SNRPD3,
NUCLEOLIN, HSPB1, NFYA, SERPINA10, CFAP61, RPL11, DDX21

Gene set: MTMR3 (MTMR3)
